GO term: aminoacyl-tRNA metabolism involved in translational fidelity
Species: Pseudomonas aeruginosa PAO1
Database: Gene Ontology annotations
Description: Any process which detects an amino-acid acetylated tRNA is charged with the correct amino acid, or removes incorrect amino acids from a charged tRNA. This process can be performed by tRNA synthases, or by subsequent reactions after tRNA aminoacylation.
Identifier: GO:0106074
Parent terms: is a tRNA metabolic process; is a regulation of translational fidelity
Aspect: biological process
Evidence codes: IBA biological aspect of ancestor; IEA electronic annotation

Genes annotated directly (3):
- PA3580 (hypothetical protein): involved in, IBA
- PA2301 (hypothetical protein): involved in, IBA
- PA1357 (hypothetical protein): involved in, IBA

Genes annotated directly: involved in, IEA (9):
alaS, ileS, leuS, PA1841, PA2106, PA5079, PA5346, proS, valS
